Set: ssx3
Species: Homo sapiens
Database: Harmonizome dataset GeneRIF Biological Term Annotations
Description: synovial sarcoma, X breakpoint 3. The product of this gene belongs to the family of highly homologous synovial sarcoma X (SSX) breakpoint proteins. These proteins may function as transcriptional repressors. They are also capable of eliciting spontaneous humoral and cellular immune responses in cancer patients, and are potentially useful targets in cancer vaccine-based immunotherapy. While some of the related SSX genes are involved in t(X;18)(p11.2;q11.2) translocations that are characteristically found in all synovial sarcomas, this gene does not appear to be involved in such translocations. [provided by RefSeq, Jul 2013] (NCBI Entrez Gene Database, 10214)
Set type: biological term
Association: gene-biological term associations from literature-supported statements describing functions of genes
Measurement: association by literature curation

Genes (3):
SSX2, SSX3, SSX4
